Transcription factor: SON (SON DNA and RNA binding protein)
Species: Homo sapiens
Database: ChEA3 tissue library, lung
Content: genes co-expressed with the factor in samples of this tissue

Co-expressed genes (300):
MYSM1, REV1, PAXBP1, UBR4, FNBP4, TTC21B, SCAF8, PRP4K, UTRN, KMT2C, PHIP, CCNT2, ANKHD1, DMTF1, FOXJ3, SPIDR, RBM33, ZNF407, BLTP1, SF3B1, MACF1, DCAF8, RBM25, ASH1L, NKTR,
DOP1A, SENP6, BTAF1, HNRNPU, HELZ, RNPC3, SRRM1, AFF1, PRDM2, ASXL2, RBM39, MCM3AP, DYRK1A, PIBF1, EP300, BDP1, RBM26, CHD6, CHD2, RANBP2, RNF169, DIDO1, AKAP9, SPTAN1, HP1BP3,
MARCHF7, VPS13D, CENPC, OGA, ALMS1, SPG11, NOTCH2NLA, EML4, LARP4B, SRSF10, MON2, ZNF451, NUFIP2, MKLN1, NIPBL, ZRANB2, DDX17, RALGAPB, GOLGB1, RALGAPA2, SETD2, SMC5, ATXN1, ZNF254, MYCBP2,
MLLT10, SYNE1, PARP14, NCOR1, BRWD1, THRAP3, WNK1, AFDN, BRAF, SPECC1L, FAM193A, IFT80, KMT2A, CDK13, OGT, SETX, PKN2, FRYL, WDFY3, UBR3, BCLAF1, ANKRD17, CABIN1, AKAP13, PHF3,
LUC7L3, LTN1, CEP350, PRPF38B, PCNT, CUL9, ITSN2, DDX6, C2CD5, KHDC4, MAP4K3, HERC1, AFF4, SLC25A36, ARHGEF7, SMG1P3, SMG1P1, ATRX, BPTF, DDX5, PPP1R21, THADA, SP3, TCERG1, RP11-33B1.1,
ANKRD12, RBM19, RTEL1, RBM15, NBPF19, HECTD4, ANKRD36B, HNRNPA2B1, PPP6R3, VPS13C, ZNF767P, INPP4A, EXOC4, YTHDC1, UBR2, PBRM1, KIDINS220, ZMYM2, TANC1, TRANK1, SFPQ, PUM2, JMJD1C, ZDHHC17, RUNX1,
GPBP1L1, ZKSCAN8, SCAF11, RAPH1, RAPGEF5, NUP214, NR2C2, BAZ2B, PRRC2C, ITPR2, CNTRL, KMT5B, TMEM14EP, RP11-274B21.1, TRAPPC10, PCM1, GCFC2, CAPN7, PDS5B, ELK4, CHD9, PCNX1, ATP13A4, WDR70, PATJ,
KDM2A, SRRM2, IQGAP1, ZBTB40, ATR, N4BP2L2, STAG1, ZNF292, SPEN, UBR1, DIAPH2, WRN, MDN1, MAGI3, RBM12B, XPO4, LRBA, DOCK9, NCOA2, SMCHD1, NR3C2, PTCD3, PPP4R3B, NR2C1, HMCN1,
MERTK, SPICE1, AKAP11, TRRAP, ATP11A, KMT2D, SYNJ1, RAPGEF6, PLEKHG1, WAPL, CCDC186, ARID1B, LATS1, GATAD2B, SETBP1, PRR14L, EVC2, MTR, TUT4, CLASP1, DCAF1, CH17-472G23.4, SOS1, SPATA6, MYO6,
ZNF142, SRSF11, ARID1A, RELCH, THOC2, ATXN7, EXOC6B, TPR, FAM120B, SPAG9, TIA1, FAM184A, ITFG2, LNPEP, DDX12P, RBM5, ZFC3H1, LRIG2, DOCK4, USP34, RRP7BP, ATG2B, SCAPER, SS18, ZC3H11A,
MED13L, PPIG, TAF2, USP45, EXOSC10, MARF1, ANAPC4, SCAF4, AP000347.2, ERCC6L2, CREBBP, ATP8A1, LRP6, ATOSA, ZMAT1, ANKRD50, LRCH1, SETD5, PRKDC, FAM13B, KDM7A, WDR33, ROS1, ZNF852, EPC2,
UBN2, AHR, DICER1, CCNL2, EPC1, SYNRG, UNC13B, RP11-474G23.1, ZNF33A, KAT6B, ANKRD36, PPP1R13B, HMBOX1, INO80D, NUMA1, USP24, PTPN1, CHD8, ZNF207, DMXL1, KCNC3, HEATR5B, EP400, MED23, ZNF248
